thyrotropin-releasing hormone receptor activity
Bos taurus, Gene Ontology annotations

Combining with thyrotropin-releasing hormone to initiate a change in cell activity.

Identifier: GO:0004997
Parent terms: is a G protein-coupled receptor activity
Aspect: molecular function
Evidence codes: IBA biological aspect of ancestor; IEA electronic annotation

Genes annotated directly (2):
- TRHR (thyrotropin releasing hormone receptor): enables, IEA; IBA
- A0AAA9SCJ5: enables, IEA
